GO term: inflammatory response
Species: Rattus norvegicus
Database: Gene Ontology annotations
Description: The immediate defensive reaction (by vertebrate tissue) to infection or injury caused by chemical or physical agents. The process is characterized by local vasodilation, extravasation of plasma into intercellular spaces and accumulation of white blood cells and macrophages.
Identifier: GO:0006954
Parent terms: is a defense response
Child terms with annotated genes: leukocyte activation involved in inflammatory response (36); inflammatory response to antigenic stimulus (54); leukocyte migration involved in inflammatory response (25); acute inflammatory response (69); production of molecular mediator involved in inflammatory response (27); chronic inflammatory response (24); pyroptotic inflammatory response (30); inflammatory response to wounding (23); inflammasome-mediated signaling pathway (8); neuroinflammatory response (65)
Aspect: biological process
Evidence codes: IBA biological aspect of ancestor; IEA electronic annotation; IEP expression pattern; IMP mutant phenotype; ISO sequence orthology; ISS sequence or structural similarity; TAS traceable author statement

Genes annotated directly (21):
- Adam8 (ADAM metallopeptidase domain 8): involved in, IBA; IEA; ISO
- Aif1 (allograft inflammatory factor 1): involved in, IEP PMID:7769138
- Akt1 (AKT serine/threonine kinase 1): acts upstream of or within, ISO | involved in, ISO
- Chi3l1 (chitinase 3 like 1): involved in, IEP PMID:16234240; ISO
- F2r (coagulation factor II (thrombin) receptor): acts upstream of or within, ISO | involved in, ISS
- Fut7 (fucosyltransferase 7): involved in, IMP PMID:16218937
- Hdac7 (histone deacetylase 7): involved in, TAS PMID:12711221
- Il1b (interleukin 1 beta): involved in, IEA; IBA; ISO
- Mapkapk2 (MAPK activated protein kinase 2): involved in, IBA; IEA; ISO
- Mfhas1 (multifunctional ROCO family signaling regulator 1): involved in, IBA; IEA; ISO
- Mir221 (microRNA 221): acts upstream of, ISO
- Nfkbiz (NFKB inhibitor zeta): acts upstream of or within, ISO | involved in, ISO
- Nlrc4 (NLR family, CARD domain containing 4): acts upstream of or within, ISO | involved in, ISS; ISO
- Nlrp3 (NLR family, pyrin domain containing 3): involved in, ISS; IEA; ISO
- Nrros (negative regulator of reactive oxygen species): involved in, ISS; IBA; IEA; ISO
- Pja2 (praja ring finger ubiquitin ligase 2): involved in, ISS; IEA; ISO
- Stat3 (signal transducer and activator of transcription 3): involved in, ISS; IEA; ISO
- Thbs1 (thrombospondin 1): acts upstream of or within, ISO | involved in, IEA; ISO
- Tlr4 (toll-like receptor 4): acts upstream of or within, ISO | involved in, IBA; IEA; ISO
- Tnf (tumor necrosis factor): acts upstream of or within, ISO | involved in, IEA; ISO
- Tnfrsf1a (TNF receptor superfamily member 1A): acts upstream of or within, ISO | involved in, IEA; ISS; IBA

Genes annotated directly: involved in, ISS; ISO (6):
Anxa1 Cd40lg Gstp1 Hyal1 Il1rl1 Mefv

Genes annotated directly: acts upstream of or within, ISO | involved in, IBA (15):
- Cela1 (chymotrypsin like elastase 1)
- Agtr1b (angiotensin II receptor, type 1b)
- Agr2 (anterior gradient 2, protein disulphide isomerase family member)
- Il13 (interleukin 13)
- Ggt5 (gamma-glutamyltransferase 5)
- Tbxa2r (thromboxane A2 receptor)
- Lat (linker for activation of T cells)
- Agtr1a (angiotensin II receptor, type 1a)
- Tusc2 (tumor suppressor 2, mitochondrial calcium regulator)
- Ccl5 (C-C motif chemokine ligand 5)
- Tac1 (tachykinin, precursor 1)
- Plaa (phospholipase A2, activating protein)
- Gpr141 (G protein-coupled receptor 141)
- Spink7 (serine peptidase inhibitor, Kazal type 7)
- Tnfsf4 (TNF superfamily member 4)

Genes annotated directly: acts upstream of or within, ISO (93):
- A2ml1 (alpha-2-macroglobulin-like 1)
- Abcc1 (ATP binding cassette subfamily C member 1)
- Abcg2 (ATP binding cassette subfamily G member 2)
- Adamdec1 (ADAM-like, decysin 1)
- Ager (advanced glycosylation end product-specific receptor)
- Alox5 (arachidonate 5-lipoxygenase)
- Ap3b1 (adaptor related protein complex 3 subunit beta 1)
- Asb3 (ankyrin repeat and SOCS box-containing 3)
- Axl (Axl receptor tyrosine kinase)
- Blvra (biliverdin reductase A)
- C1qtnf4 (C1q and TNF related 4)
- Calca (calcitonin-related polypeptide alpha)
- Ccdc92 (coiled-coil domain containing 92)
- Cd2ap (CD2-associated protein)
- Cd47 (Cd47 molecule)
- Col6a1 (collagen type VI alpha 1 chain)
- Cp (ceruloplasmin)
- Cr2 (complement C3d receptor 2)
- Crh (corticotropin releasing hormone)
- Crlf2 (cytokine receptor-like factor 2)
- Csrp3 (cysteine and glycine rich protein 3)
- Cyp26b1 (cytochrome P450, family 26, subfamily b, polypeptide 1)
- Dmd (dystrophin)
- Dmkn (dermokine)
- Ecm1 (extracellular matrix protein 1)
- Epg5 (ectopic P-granules 5 autophagy tethering factor)
- Epha2 (Eph receptor A2)
- Epsti1 (epithelial stromal interaction 1)
- Fabp1 (fatty acid binding protein 1)
- Fam114a1 (family with sequence similarity 114, member A1)
- Fam3c (FAM3 metabolism regulating signaling molecule C)
- Fam3d (FAM3 metabolism regulating signaling molecule D)
- Fbxw10 (F-box and WD repeat domain containing 10)
- Fchsd1 (FCH and double SH3 domains 1)
- Fkrp (fukutin related protein)
- Fosl1 (FOS like 1, AP-1 transcription factor subunit)
- Fosl2 (FOS like 2, AP-1 transcription factor subunit)
- Gkn2 (gastrokine 2)
- Gpr39 (G protein-coupled receptor 39)
- Gusb (glucuronidase, beta)
- H2bc1 (H2B clustered histone 1)
- Hmga1 (high mobility group AT-hook 1)
- Hps1 (HPS1, biogenesis of lysosomal organelles complex 3 subunit 1)
- Hspa12a (heat shock protein family A (Hsp70) member 12A)
- Ido1 (indoleamine 2,3-dioxygenase 1)
- Il1rl2 (interleukin 1 receptor-like 2)
- Il25 (interleukin 25)
- Itgb6 (integrin subunit beta 6)
- Kcnj8 (potassium inwardly-rectifying channel, subfamily J, member 8)
- Kprp (keratinocyte proline-rich protein)
- Lcn10 (lipocalin 10)
- Letmd1 (LETM1 domain containing 1)
- Lias (lipoic acid synthetase)
- Lipa (lipase A, lysosomal acid type)
- Lrrc25 (leucine rich repeat containing 25)
- Map2k3 (mitogen activated protein kinase kinase 3)
- Mcemp1 (mast cell-expressed membrane protein 1)
- Mecom (MDS1 and EVI1 complex locus)
- Mims2 (mitochondrial inner membrane scaffold 2)
- Muc19 (mucin 19, oligomeric)
- Myd88 (MYD88, innate immune signal transduction adaptor)
- Naglu (N-acetyl-alpha-glucosaminidase)
- Ncf1 (neutrophil cytosolic factor 1)
- Ndp (norrin cystine knot growth factor NDP)
- Ndufs4 (NADH:ubiquinone oxidoreductase subunit S4)
- Nfe2l2 (NFE2 like bZIP transcription factor 2)
- Nfix (nuclear factor I X)
- Nfkbib (NFKB inhibitor beta)
- Nkiras2 (NFKB inhibitor interacting Ras-like 2)
- P2rx7 (purinergic receptor P2X 7)
- Plp1 (proteolipid protein 1)
- Polb (DNA polymerase beta)
- Ptafr (platelet-activating factor receptor)
- Ptgdr (prostaglandin D2 receptor)
- Ptgdrl1 (prostaglandin D2 receptor-like 1)
- S100a7a (S100 calcium binding protein A7A)
- S1pr3 (sphingosine-1-phosphate receptor 3)
- Scn9a (sodium voltage-gated channel alpha subunit 9)
- Scyl1 (SCY1 like pseudokinase 1)
- Scyl3 (SCY1 like pseudokinase 3)
- Selp (selectin P)
- Slc11a1 (solute carrier family 11 member 1)
- Sphk1 (sphingosine kinase 1)
- Stard7 (StAR-related lipid transfer domain containing 7)
- Tgfb1 (transforming growth factor, beta 1)
- Tmed2 (transmembrane p24 trafficking protein 2)
- Tmem258 (transmembrane protein 258)
- Tp73 (tumor protein p73)
- Trex1 (three prime repair exonuclease 1)
- Tspan2 (tetraspanin 2)
- Ugt1a1 (UDP glucuronosyltransferase family 1 member A1)
- Umod (uromodulin)
- Vwf (von Willebrand factor)

Genes annotated directly: involved in, IBA (19):
Ccl1, Ccl11, Ccl2, Ccl24, Ccl4, Ccl6, Ccl7, Cd44, Cx3cl1, Cxcl10, Cxcl13, Cxcl6, Cxcl9, Lrrd1, Nos2, Pf4, Ptger3, Tac4, Xcl1

Genes annotated directly: involved in, ISO (38):
- Bmp2 (bone morphogenetic protein 2)
- Bmpr1b (bone morphogenetic protein receptor type 1B)
- Cd36 (CD36 molecule)
- Cd36l1 (CD36 molecule like 1)
- Cntnap2 (contactin associated protein 2)
- Elf3 (E74 like ETS transcription factor 3)
- Gata3 (GATA binding protein 3)
- Hba-a1 (hemoglobin alpha, adult chain 1)
- Hba-a2 (hemoglobin alpha, adult chain 2)
- Hbb-b1 (hemoglobin, beta adult major chain)
- Hmgb1 (high mobility group box 1)
- Hnrnpa0 (heterogeneous nuclear ribonucleoprotein A0)
- Hp (haptoglobin)
- Hpse (heparanase)
- Hyal3 (hyaluronidase 3)
- Kdm4d (lysine demethylase 4D)
- Kit (KIT proto-oncogene receptor tyrosine kinase)
- Krt16 (keratin 16)
- Lgals5 (galectin 5)
- LOC134486712 (platelet glycoprotein 4-like)
- Loxl3 (lysyl oxidase-like 3)
- Mir130b (microRNA 130b)
- Mir135a2 (microRNA 135a-2)
- Mir20a (microRNA 20a)
- Mir223 (microRNA 223)
- Mtor (mechanistic target of rapamycin kinase)
- Naip6 (NLR family, apoptosis inhibitory protein 6)
- Nampt (nicotinamide phosphoribosyltransferase)
- Ninj1 (ninjurin 1)
- Odam (odontogenic, ameloblast associated)
- Parp4 (poly (ADP-ribose) polymerase family, member 4)
- Pikfyve (phosphoinositide kinase, FYVE-type zinc finger containing)
- Rela (RELA proto-oncogene, NF-kB subunit)
- Scn11a (sodium voltage-gated channel alpha subunit 11)
- Smad1 (SMAD family member 1)
- Trim14 (tripartite motif-containing 14)
- Usp14 (ubiquitin specific peptidase 14)
- Wnt5a (Wnt family member 5A)

Genes annotated directly: involved in, IEA; IBA (11):
Il1f10 Il36g Ccr3 Nlrp1b Il1rn Il36rn Ccr1l1 Il1a Nlrp1a Il36a Ccr5

Genes annotated directly: involved in, IEA; ISO (22):
Serpinb1a, Cybb, Pxk, Il17d, Vcam1, Cyba, Lyn, Dpep1, Acer3, Dsg1, Wnk4, Map3k20, Map3k7, Epx, Tab2, Traf3ip2, Vnn1, Stk39, Fbn1, Cul3, Afap1l2, Bmp6

Genes annotated directly: involved in, IEA (18):
- Il17b (interleukin 17B)
- Hrh4 (histamine receptor H4)
- Bdkrb1 (bradykinin receptor B1)
- Cxcr6 (C-X-C motif chemokine receptor 6)
- Il17f (interleukin 17F)
- Bloc1s6 (biogenesis of lysosomal organelles complex 1 subunit 6)
- Cxcr3 (C-X-C motif chemokine receptor 3)
- Il17c (interleukin 17C)
- C4b (complement C4B)
- Il17a (interleukin 17A)
- C5l1 (complement C5 like 1)
- C5 (complement C5)
- Casp1 (caspase 1)
- Ccr7 (C-C motif chemokine receptor 7)
- C3 (complement C3)
- C4a (complement C4A (Rodgers blood group))
- Rarres2 (retinoic acid receptor responder 2)
- Il36b (interleukin 36, beta)

Genes annotated directly: involved in, IBA; ISO (4):
- Ccl12 (C-C motif chemokine ligand 12)
- Ccrl2 (C-C motif chemokine receptor like 2)
- Ccl3 (C-C motif chemokine ligand 3)
- Il6 (interleukin 6)

Genes annotated directly: acts upstream of or within, ISO | involved in, IEA (5):
Ccr1 Ccr4 Cfh Tnfrsf1b Tspan18

Genes annotated directly: acts upstream of or within, ISO | involved in, IEA; IBA (6):
Tnfrsf4, Agtr2, Pycard, Ccr2, Il18, Ackr1

Further genes annotated to more specific terms (203):
Hfe, Hnrnpk, Filip1l, Jak2, Fpr2, Ass1, Il4, Unc13d, Plscr1, Camp, Cxcr2, S100a9, RT1-Db1, P2rx1, Lcn2, Adcy8, Itgb2, Ak7, Adora2a, Fcgr1a, Prdx2, Ahcy, B4galt1, Slc18a2, Bace2,
Hmgb2, Rasgrp1, Il4r, Sod3, Casp12, Hamp, Mdk, Naip5, Tfrc, Tlr6, Ulk4, Ffar2, Tfr2, Fcgr3a, Dpp9, Casp6, Casp8, Cysltr1, Adcy1, Ywhaz, Il31ra, Csf1r, Ifngr2, Lbp, Rbpj,
Mt2, Npff, Hmgb2l1, Bdkrb2, Tlr1, Eif2ak1, Fcgr2a, Trim21, Cmtm7, Aoc3, Wdr83, Enpp1, Itih4, Myo5a, Mir155, Pomgnt1, Psen1, Notch2, Pnma1, Pla2g10, Nlrp6, Nr3c1, Elane, Stat5b, Il10ra,
Gzma, Tf, Agt, Cd24, Hmgb2l2, Ephb6, Spn, Large1, Cx3cr1, Casp4, Smo, Itgb1, Rtn4, Hif1a, Bdnf, Ccr6, Cntf, Jam3, Gstcd, Il5ra, Sigirr, Mir21, Mir301a, Pla2g3, Fga,
Tyrobp, Gja1, Gnat2, Serpinc1, Snap23, Vps54, Mptx1, Slc9a6, Gsdma, Jun, Btk, Ext1, Clec10a, Ins2, Kng2, Bpgm, Ifng, Tbx21, Vps13a, Tlr3, Ano6, Elp6, Syk, LOC102553861, Chia,
Rab44, Epha3, Lrp1, Prcp, Crp, Grn, A2m, Dhx9, Ccdc39, Apip, Oprm1, F3, Ifngr1, Ctnnbip1, Il2ra, Pomt2, Il20rb, F12, Gsdmdl1, Pparg, Itgam, Cd68, Fcer1a, Apcs, Cebpb,
Fcer1g, Snca, Cmtm4, Adam17, Psen2, Il33, Ifi27, Alox5ap, Zeb2, C2cd4b, C2cd4a, Ahsg, Epo, Pbxip1, LOC134481532, Ptn, Clu, Mapk9, Slamf1, Trpv1, Slc7a2, App, Egfr, Timp1, Orm1,
S100a8, Icam1, Trem2, Kdm6b, Casp3, Gsdmd, Ephx2, Fcgr2b, Aim2, Hmox1, Cd300a, Il10, C1qa, C5ar1, Cd6, Ptges, Fads2, Notch1, Nlrp9, Gsdmc, Tlr9, Tlr2, Gsdme, Acvr1, Gzmb,
Slamf8, Adora3, Cd83
